Disease: Macroglossia
Species: Homo sapiens
Database: DisGeNET, all sources
UMLS: C0024421
Class: Disease or Syndrome

Score 0.1 to 0.3 (111):
- CDKN1C (cyclin dependent kinase inhibitor 1C)
- MED13L (mediator complex subunit 13L)
- H19-ICR
- ACTB (actin beta)
- AGA (aspartylglucosaminidase)
- AKT1 (AKT serine/threonine kinase 1)
- AMPD2 (adenosine monophosphate deaminase 2)
- ARSB (arylsulfatase B)
- ATP6V1B2 (ATPase H+ transporting V1 subunit B2)
- ATRX (ATRX chromatin remodeler)
- NKX2-5 (NK2 homeobox 5)
- DNMT3B (DNA methyltransferase 3 beta)
- DVL1 (dishevelled segment polarity protein 1)
- DVL3 (dishevelled segment polarity protein 3)
- ELN (elastin)
- GPC4 (glypican 4)
- FOXG1 (forkhead box G1)
- FOXE1 (forkhead box E1)
- FUCA1 (alpha-L-fucosidase 1)
- GAA (alpha glucosidase)
- GATA1 (GATA binding protein 1)
- GPC3 (glypican 3)
- GTF2I (general transcription factor IIi)
- HELLS (helicase, lymphoid specific)
- HEXB (hexosaminidase subunit beta)
- HRAS (HRas proto-oncogene, GTPase)
- IDS (iduronate 2-sulfatase)
- IDUA (alpha-L-iduronidase)
- IGF2 (insulin like growth factor 2)
- KCNH1 (potassium voltage-gated channel subfamily H member 1)
- KCNQ1 (potassium voltage-gated channel subfamily Q member 1)
- LAMA2 (laminin subunit alpha 2)
- LIMK1 (LIM domain kinase 1)
- MAN2B1 (mannosidase alpha class 2B member 1)
- MT-TE (mitochondrially encoded tRNA glutamic acid)
- MT-TW (mitochondrially encoded tRNA tryptophan)
- ROR2 (ROR family WNT receptor 2)
- SLC26A4 (solute carrier family 26 member 4)
- PEX1 (peroxisomal biogenesis factor 1)
- PIK3C2A (phosphatidylinositol-4-phosphate 3-kinase catalytic subunit type 2 alpha)
- PIK3CA (phosphatidylinositol-4,5-bisphosphate 3-kinase catalytic subunit alpha)
- PLAGL1 (PLAG1 like zinc finger 1)
- POU1F1 (POU class 1 homeobox 1)
- MAP2K1 (mitogen-activated protein kinase kinase 1)
- PSMB8 (proteasome 20S subunit beta 8)
- PTEN (phosphatase and tensin homolog)
- RFC2 (replication factor C subunit 2)
- SDHB (succinate dehydrogenase complex iron sulfur subunit B)
- SDHC (succinate dehydrogenase complex subunit C)
- SDHD (succinate dehydrogenase complex subunit D)
- SGCG (sarcoglycan gamma)
- SLC5A5 (solute carrier family 5 member 5)
- SMARCA4 (SWI/SNF related BAF chromatin remodeling complex subunit ATPase 4)
- SMARCB1 (SWI/SNF related BAF chromatin remodeling complex subunit B1)
- TG (thyroglobulin)
- THRA (thyroid hormone receptor alpha)
- THRB (thyroid hormone receptor beta)
- NKX2-1 (NK2 homeobox 1)
- TPO (thyroid peroxidase)
- TRHR (thyrotropin releasing hormone receptor)
- TSHB (thyroid stimulating hormone subunit beta)
- TSHR (thyroid stimulating hormone receptor)
- UBE3A (ubiquitin protein ligase E3A)
- CLIP2 (CAP-Gly domain containing linker protein 2)
- WNT5A (Wnt family member 5A)
- PAX8 (paired box 8)
- ARID1A (AT-rich interaction domain 1A)
- CUL4B (cullin 4B)
- BAZ1B (bromodomain adjacent to zinc finger domain 1B)
- AIP (AHR interacting HSP90 co-chaperone)
- FIBP (FGF1 intracellular binding protein)
- LARGE1 (LARGE xylosyl- and glucuronyltransferase 1)
- GTF2IRD1 (GTF2I repeat domain containing 1)
- IFT140 (intraflagellar transport 140)
- ZBTB24 (zinc finger and BTB domain containing 24)
- ABCC9 (ATP binding cassette subfamily C member 9)
- PQBP1 (polyglutamine binding protein 1)
- SEC23B (SEC23 homolog B, COPII component)
- POMT1 (protein O-mannosyltransferase 1)
- TRAF3IP2 (TRAF3 interacting protein 2)
- KCNQ1OT1 (KCNQ1 opposite strand/antisense transcript 1)
- ERLIN2 (ER lipid raft associated 2)
- SETBP1 (SET binding protein 1)
- TBL2 (transducin beta like 2)
- GMPPB (GDP-mannose pyrophosphorylase B)
- POMT2 (protein O-mannosyltransferase 2)
- DUOX2 (dual oxidase 2)
- RNF125 (ring finger protein 125)
- POMGNT1 (protein O-linked mannose N-acetylglucosaminyltransferase 1 (beta 1,2-))
- TRMU (tRNA mitochondrial 2-thiouridylase)
- INPP5E (inositol polyphosphate-5-phosphatase E)
- CCDC47 (coiled-coil domain containing 47)
- HYMAI (hydatidiform mole associated and imprinted)
- VPS33A (VPS33A core subunit of CORVET and HOPS complexes)
- ALG8 (ALG8 alpha-1,3-glucosyltransferase)
- FTO (FTO alpha-ketoglutarate dependent dioxygenase)
- FKRP (fukutin related protein)
- GNPTAB (N-acetylglucosamine-1-phosphate transferase subunits alpha and beta)
- SNIP1 (Smad nuclear interacting protein 1)
- EHMT1 (euchromatic histone lysine methyltransferase 1)
- GPR101 (G protein-coupled receptor 101)
- CDCA7 (cell division cycle associated 7)
- POMK (protein O-mannose kinase)
- PIGS (phosphatidylinositol glycan anchor biosynthesis class S)
- FDX2 (ferredoxin 2)
- H19 (H19 imprinted maternally expressed transcript)
- PIGW (phosphatidylinositol glycan anchor biosynthesis class W)
- IYD (iodotyrosine deiodinase)
- DUOXA2 (dual oxidase maturation factor 2)
- CRPPA (CDP-L-ribitol pyrophosphorylase A)
- KLLN (killin, p53 regulated DNA replication inhibitor)

Score below 0.1, mostly text-mined (4):
- CTSC (cathepsin C)
- HTC2 (hypertrichosis 2 (generalized, congenital))
- NT5E (5'-nucleotidase ecto)
- SPRY2 (sprouty RTK signaling antagonist 2)
